Organism: Homo sapiens
Source: Gene Ontology annotations
Aspect: biological process
Evidence codes: IDA direct assay

Genes annotated directly (1):
- CYP2A6 (cytochrome P450 family 2 subfamily A member 6): involved in, IDA PMID:19029318

GO term: coumarin catabolic process
The chemical reactions and pathways resulting in the breakdown of coumarins, compounds derived from the phenylacrylic skeleton of cinnamic acids.
Identifier: GO:0046226
Synonyms: coumarin breakdown; coumarin catabolism; coumarin degradation
Parent terms: is a coumarin metabolic process; is a phenylpropanoid catabolic process
